Disease: Leukopenia
Species: Homo sapiens
Database: Comparative Toxicogenomics Database
Identifier: MESH:D007970

Marker or mechanism genes (6):
- ASPG (asparaginase): PMID 2187653
- CSF3 (colony stimulating factor 3): PMID 16076697, 16120623, 16937080, 7543699
- IFNA2 (interferon alpha 2): PMID 10520005, 12620292, 3298131, 3597002, 8886046
- MTHFR (methylenetetrahydrofolate reductase): PMID 19648163
- NAT2 (N-acetyltransferase 2): PMID 12795783
- TPMT (thiopurine S-methyltransferase): PMID 18662289, 22535280, 25108385

Therapeutic target genes (3):
- CSF3 (colony stimulating factor 3): PMID 16076697, 16120623, 16937080, 7543699
- IL2 (interleukin 2): PMID 7678812
- IL3 (interleukin 3): PMID 8202718
